Disease: narcolepsy
Species: Rattus norvegicus
Database: Rat Genome Database disease ontology annotations
Description: A sleep disorder that involves an excessive urge to sleep at inappropriate times, such as while at work.
Identifier: DOID:8986
Synonyms: Gelineau's Syndrome; Gelineau's syndromes; Gelineau Syndrome; Narcoleptic Syndrome; Narcoleptic Syndromes; paroxysmal sleep
Parent terms: is a recurrent hypersomnia
Child terms with annotated genes: autosomal dominant cerebellar ataxia, deafness and narcolepsy (1); Cataplexy (7); Narcolepsy 1 (2); Cataplexy and Narcolepsy (2); Narcolepsy 7 (1)
Evidence codes: ISO sequence orthology; ISS sequence or structural similarity

Genes annotated directly (16):
- Rps6ka3 (ribosomal protein S6 kinase A3): ISO from ClinVar
- Hcrt (hypocretin neuropeptide precursor): ISS from MouseDO
- Ctsa (cathepsin A): ISO from ClinVar PMID:25741868
- Cd40lg (CD40 ligand): ISO PMID:21669245
- Trh (thyrotropin releasing hormone): ISO from CTD PMID:2845442
- Penk (proenkephalin): ISO from CTD PMID:17521418
- RT1-Bb (RT1 class II, locus Bb): ISO from CTD PMID:20711174
- Mog (myelin oligodendrocyte glycoprotein): ISO from CTD
- RT1-Hb-ps1 (RT1 class II, locus Hb, pseudogene 1): susceptibility, ISO PMID:25574827
- Tac1 (tachykinin, precursor 1): ISO from CTD PMID:17521418
- Hcrtr2 (hypocretin receptor 2): ISO from CTD PMID:17521418; ISS from MouseDO
- Socs2 (suppressor of cytokine signaling 2): ISO from CTD PMID:17521418
- Chrna3 (cholinergic receptor nicotinic alpha 3 subunit): ISO from ClinVar PMID:25741868
- RT1-Db1 (RT1 class II, locus Db1): ISO from CTD PMID:20711174 | susceptibility, ISO PMID:11179016
- Cpt1b (carnitine palmitoyltransferase 1B): ISO from CTD PMID:18820697
- Chkb (choline kinase beta): ISO from CTD PMID:18820697 | susceptibility, ISO PMID:18820697

Shown not to apply (1):
- Hcrt : no association, ISO PMID:11723284

Further genes annotated to more specific terms (6):
- Atxn3 (ataxin 3)
- Dnmt1 (DNA methyltransferase 1)
- Eif3g (eukaryotic translation initiation factor 3, subunit G)
- Npc1 (NPC intracellular cholesterol transporter 1)
- RT1-Ba (RT1 class II, locus Ba)
- Smc1a (structural maintenance of chromosomes 1A)
